Organism: Homo sapiens
Source: DisGeNET, all sources
Class: Disease or Syndrome

Score 0.3 or more (2):
GDF6 MEOX1

Score below 0.1, mostly text-mined (4):
PAX1, BRD2, GDF3, MYO18B

Disease: KLIPPEL-FEIL SYNDROME, AUTOSOMAL DOMINANT
UMLS: C1861689
